Host Interactions with Influenza Factors
Homo sapiens, miEAA, miRPathDB Reactome mature

microRNAs (21):
- hsa-miR-652-3p
- hsa-miR-376a-2-5p
- hsa-miR-125b-5p
- hsa-miR-3684
- hsa-miR-8067
- hsa-miR-6847-5p
- hsa-miR-3161
- hsa-miR-31-3p
- hsa-miR-181b-5p
- hsa-miR-4312
- hsa-miR-635
- hsa-miR-15b-5p
- hsa-miR-6508-5p
- hsa-miR-4475
- hsa-miR-16-5p
- hsa-miR-1203
- hsa-miR-93-5p
- hsa-miR-5007-5p
- hsa-miR-615-3p
- hsa-miR-423-3p
- hsa-miR-30a-3p
